# GATA5 (GATA binding protein 5)

Organism: Homo sapiens
Source: ChEA3 tissue library, adipose
Content: genes co-expressed with the factor in samples of this tissue

Co-expressed genes (300):
KLK7, RPRM, KLK8, CBLN4, KLK5, WT1, ANXA8L1, CARNS1, KLK11, ANXA8, TCEAL2, CLDN1, SMTNL2, CA11, BCHE, CCT7P2, LRRN4, COL6A4P2, ITLN2, SMPD3, MYRF, CYP2J2, KNDC1, SCEL, SLC28A3,
ALOX15, ALDH1A2, CGN, EPS8L1, CRB2, BNC1, NELL2, TMEM255A, FAM110C, TCEAL6, RSPO1, C19orf33, MSLN, DISP1, EPCIP, EZR, ASTN1, BICDL1, CGNL1, OGN, VIPR2, CFI, TGM1, DRC11, CCL21,
RAET1E, IL18, ANGPTL7, LYPD6, GALNT9, SERTM1, PTN, TMEM151A, CXADR, PCDH20, UPK1B, RP11-96K14.1, DPYS, MAPK15, RARRES1, CFB, MMP24, FAM153B, BCO2, CFC1B, NXPH2, MST1, AADACL2, RP11-652G5.2, CDH3,
OSR1, KCTD8, LSAMP, PAGE4, HSD17B6, DAPK1, IL20, ISL1, SLC39A8, DSC3, KCNA4, LY6H, PHYHIP, SYT4, ADGRG6, ATP5MC1P5, KLK12, ADGRD1, ILDR2, RP11-466H18.1, MSLNL, OTC, INMT, GAS1, CLDN15,
CBLN2, ROBO3, DLG2, SLPI, UPK3B, FGF1, FLRT2, LRRTM1, MUC16, DDX25, MYO5B, WNT10A, PKHD1L1, CMAHP, VTN, GOLGA2P7, SGPP2, IGSF9, TNFSF14, FAM153A, C3, OLFML1, DNALI1, TM4SF1, TFF3,
ENTREP2, KCNK17, ZBTB7C, KRT8, LRRC3B, MET, BEX2, NPNT, MGARP, DNAJC22, AC090954.5, RIMBP2, REEP1, MCTP2, GATA6, AGTR2, SGO2, SLC6A3, IGHG4, SEMA3B, PROCR, CLIC5, FRAS1, NSG1, FAM153CP,
TMOD1, RHOU, EFNB3, TMEM98, FLRT3, HPR, CES5AP1, PTPRZ1, MAPK6P2, CDON, PIP5K1B, ITGB8, PWWP3B, HHIP, WNT2B, ODAD2, SUSD5, SUCO, KCNT2, HOOK1, MISP, EMB, PRIMA1, OBSCN, SBSPON,
HSPD1P21, TMOD2, TSPOAP1, TSPYL2, NR2F1, SLAIN1, MST1R, RPL21P75, MEIS1, KLK10, IGFBP1, EDARADD, UBXN10, NELL1, GRAMD1C, GJA1, RASSF7, LPAR5, IGHV1OR16-3, GRB7, C1QTNF3, CRLS1, KCNH5, HS3ST6, ARFGEF3,
PITPNM3, RAB40A, SPANXN1, RSPO3, AOX1, RERG, CD200, BOC, ATP7B, TNK1, TOB1, HNRNPA1P33, PRG4, FRMD4B, PTPRQ, EVPL, CDCA7L, BBS12, NHERF4, CLEC4M, BMP7, ASIC2, KCNK5, SLC4A9, PGM5P4,
CH17-13I23.1, HEG1, GAL3ST2, NAP1L2, NKX2-3, LXN, LRP2, RPS27P29, JCHAIN, PTGIS, RSPH1, BCO1, ASPHD1, ITLN1, TMX4, TGFB3, SMOC2, TTC9, IL17RD, CACNG4, RGL1, C4B_2, C4A, CA3, FAR2P2,
LGALS2, AXIN2, C10orf105, WFDC6, C2, FAR2P3, ZNF736P9Y, NEU4, CYS1, PRLR, PDPN, CYP39A1, AADACL4, PCP4, PODXL, TIMD4, TRDJ2, LONRF2, PDLIM3, RPL39P3, CH17-219N22.1, BCAS1, CSGALNACT1, NALF1, DTX3,
LHFPL3, LMNTD2, SORBS2, FOLH1, DSCAML1, RYR2, MGP, OR13J1, ATP11A, PROX1, RIPK4, AC025335.1, SNCAIP, P2RX2, IGHG3, SLC25A29, CLDN16, CFAP46, METTL24, TSC22D3, SULF1, ID4, SALL2, NEO1, PODN
